Vascular inflammations
Homo sapiens, DisGeNET, all sources

UMLS: C0947751
Class: Disease or Syndrome

Score 0.1 to 0.3 (4):
- AGT (angiotensinogen)
- APOE (apolipoprotein E)
- IL6 (interleukin 6)
- TNF (tumor necrosis factor)

Score below 0.1, mostly text-mined (301):
CRP HMOX1 CCL2 SIRT1 ANGPT2 VPS51 EDN1 HMGB1 PTX3 GABPA IL10 MPO NFE2L2 S100A12 TLR4 ADIPOQ MIR126 AGER DPP4 ESR1 ICAM1 LCN2 LDLR NR3C2 NOS3
PECAM1 S100A9 SGK1 THBD VCAM1 VWF PLA2G7 NOD1 SMUG1 SIRT6 PCSK9 AGTR1 AHR ALOX15 ENTPD1 CD40 CD40LG CLCN3 CST3 CYBB S1PR1 ELN ENG ETS1 F3
GJB1 NR4A1 IL1A IL1B IL2 TNFRSF9 IL17A MMP2 PLG PTEN PTGS2 RARRES2 RBP4 S100A8 SELE ADAM17 TAGLN TEK TLR2 VEGFA KAT2B ANGPTL2 KLF15 EGLN1 IL33
NLRP3 MIR21 CCR2 ABCA1 ADAM10 ADK PARP1 AIF1 AKT1 AKT2 ANGPT1 ANXA5 APEX1 APOA1 APOH BGN SERPING1 CALCR CALR CAV1 CD36 CFTR CHI3L1 CHIT1 CLIC1
CCR3 CORT MAP3K8 CPB2 CCN2 CTSV CX3CR1 CYP2J2 CYP11B2 DAPK3 ACE DHCR24 TSC22D3 DUSP1 EDNRA ELF3 EPHB2 EPHX2 ESR2 ESRRB F2RL1 F10 PTK2B FOXO3 FOS
FOSB GGCX GLA GLP1R GPI GRN GZMB HABP2 HOXA5 HSPD1 IL6ST CXCL8 CXCL10 ITGAM ITGB2 JUN JUNB JUND KNG1 LEP LGALS3 LOX LRP1 LYZ SMAD7
MEFV MFGE8 MMP9 MMP14 NF1 NOTCH1 NPY OSM P2RY6 P4HB SERPINE1 PAWR PF4 PGF PIK3CA PIK3CB PIK3CD PIK3CG PIN1 PITX2 PLA2G2A PPARD PPARG PPID PRKAA1
PRKAA2 PRKAB1 PRKCB MAPK1 PTK2 NECTIN2 MOK REN RGS1 SCP2 CCL11 CCL19 XCL1 CX3CL1 SELP SELPLG SFTPD SLC2A1 SLC6A8 SMARCA4 SMPD1 SRF SSRP1 SST STAT3
ABCC8 TAC1 TBXA2R TEAD1 THBS4 TIMP3 TNFRSF1A TRPC5 TSHR TXN UCHL1 VASP VDR VIM VIP TRPV1 ZFP36 TFEB TFPI2 PLA2G10 NR0B2 RGS5 IKBKG TNFSF14 TNFSF10
TNFSF9 ADAM15 NR1I2 F2RL3 S1PR2 KLF4 SLIT2 PPIG KL NHERF1 HDAC4 KEAP1 NR1H4 SH2B3 PPIF NAMPT SORBS3 KLF2 YAP1 PDPN PPARGC1A ADAMTS13 SLCO2B1 PANX1 GCA
POLDIP2 FBXO3 FGF21 HAVCR1 HBP1 FOXP1 DKK3 SGSM3 TOR2A IL19 NOX4 F11R IRAK4 HSPA14 GP6 CLEC1B YTHDF2 TLR9 TREM1 DDIT4 DLL4 SLC52A1 RETN MTUS1 CXCL16
IL21 ACE2 TRPV4 PINK1 ABCC11 ZC3H12C TSLP MYOCD CLEC6A PPARGC1B BMPER HOXA11-AS FNDC5 CLEC9A GPIHBP1 PWAR4 SERP2 MIR100 MIR130B MIR142 MIR19A MIR214 MIR370 MIR146B MIR499A
BOP
